oxidoreductase activity, acting on the CH-NH group of donors, NAD or NADP as acceptor
Homo sapiens, Gene Ontology annotations

Catalysis of an oxidation-reduction (redox) reaction in which a CH-NH group acts as a hydrogen or electron donor and reduces NAD or NADP.

Identifier: GO:0016646
Parent terms: is a oxidoreductase activity, acting on the CH-NH group of donors
Child terms with annotated genes: dihydrofolate reductase activity (2); 6,7-dihydropteridine reductase activity (1); methylenetetrahydrofolate dehydrogenase (NAD+) activity (2); methylenetetrahydrofolate dehydrogenase (NADP+) activity (4); methylenetetrahydrofolate reductase [NAD(P)H] activity (1); pyrroline-5-carboxylate reductase activity (4); saccharopine dehydrogenase activity (1); FMN reductase [NAD(P)H] activity (1); formyltetrahydrofolate dehydrogenase activity (2); folate reductase activity (1); delta1-piperideine-2-carboxylate reductase activity (1); thiomorpholine-carboxylate dehydrogenase activity (1); pyrroline-2-carboxylate reductase activity (1); riboflavin reductase [NAD(P)H] activity (1)
Aspect: molecular function
Evidence codes: IEA electronic annotation

Genes annotated directly (1):
- ALDH4A1 (aldehyde dehydrogenase 4 family member A1): enables, IEA

Further genes annotated to more specific terms (17):
AASS, ALDH1L1, ALDH1L2, BLVRB, CRYM, DHFR, DHFR2, MTHFD1, MTHFD1L, MTHFD2, MTHFD2L, MTHFR, NOXRED1, PYCR1, PYCR2, PYCR3, QDPR
